Epithelial cell, Gastrointestinal tract, Gastric Adenocarcinoma
Homo sapiens, CellMarker 2.0

Cell Ontology: CL:0000066
Papers: Dissecting transcriptional heterogeneity in primary gastric adenocarcinoma by single cell RNA sequencing. Gut 2020 (PMID 32532891)
Tissue: Gastrointestinal tract
Condition: Gastric Adenocarcinoma

Marker genes (3):
- EPCAM (epithelial cell adhesion molecule): experiment (PMID 32532891)
- KRT18 (keratin 18): experiment (PMID 32532891)
- KRT8 (keratin 8): experiment (PMID 32532891)
